# atrial fibrillation

Organism: Rattus norvegicus
Source: Rat Genome Database disease ontology annotations
Evidence codes: IEP expression pattern; ISO sequence orthology; ISS sequence or structural similarity

A heart conduction disease that is characterized by uncoordinated electrical activity in the heart's upper chambers (the atria), which causes the heartbeat to become fast and irregular and has symptoms palpitations, weakness, fatigue, lightheadedness, dizziness, confusion, shortness of breath and chest pain.

Genes annotated directly (206):
- Ace (angiotensin I converting enzyme): ISO from CTD PMID:15331425 | susceptibility, ISO PMID:19648063; ISO PMID:23170137
- Agbl4: ISO from CTD PMID:29892015
- Ager: ISO PMID:21652096
- Agt: ISO PMID:18239384; ISO from CTD PMID:33746155
- Agtr1a: ISO PMID:20080265
- Agxt2: ISO PMID:26984639
- Akap6: ISO from CTD PMID:29892015
- Ank2: ISO PMID:21859974 | onset, ISO PMID:21859974
- Aopep: ISO from CTD PMID:22544366
- Apln: ISO PMID:16278229
- Arhgap10: ISO from CTD PMID:29892015
- Armh3: ISO from CTD PMID:29892015
- Arnt2 (aryl hydrocarbon receptor nuclear translocator 2): ISO from CTD PMID:30061737
- Asah1: ISO from CTD PMID:29892015
- Ash1l: ISO from ClinVar PMID:25741868
- Atxn1: ISO from CTD PMID:29892015
- Bag3: ISO from ClinVar PMID:24033266
- Best3: ISO from CTD PMID:29892015
- C5h1orf185: ISO from CTD PMID:29892015
- Calu: ISO from CTD PMID:30061737
- Camk2d: ISO from CTD PMID:29892015
- Cand2: ISO from CTD PMID:29892015
- Casq2: ISO from CTD PMID:29892015
- Casz1: ISO from CTD PMID:29892015
- Cav1: ISO from CTD PMID:20062060
- Cav2: ISO from CTD PMID:20062060
- Cd36: disease progression, ISO PMID:21195211
- Cd40: treatment, ISO PMID:17392495
- Cdk6: ISO from CTD PMID:29892015
- Cdkn1a: ISO PMID:16043935; ISO from CTD PMID:29892015
- Cep68: ISO from CTD PMID:29892015
- Cfl2: ISO from CTD PMID:30061737
- Cga: ISO from CTD PMID:30061737
- Cog5 (component of oligomeric golgi complex 5): ISO from CTD PMID:29892015
- Col7a1: ISO from ClinVar
- Corin: ISO from ClinVar PMID:25741868
- Creb5: ISO from CTD PMID:29892015
- Crp: disease progression, ISO PMID:18811807; ISO PMID:19645035
- Cs: ISO PMID:35013064
- Csrp3: ISO from ClinVar PMID:12642359
- Cul4a: ISO from CTD PMID:29892015
- Cyp2c6 (cytochrome P450, family 2, subfamily C, polypeptide 6): ISO from CTD PMID:27356304
- Cyth1: ISO from CTD PMID:29892015
- Des: ISO from CTD PMID:20137276
- Dgkb: ISO from CTD PMID:29892015
- Dnah10: ISO from CTD PMID:29892015
- Dpf3: ISO from CTD PMID:29892015
- Edn1: ISO from CTD PMID:16762801 | severity, ISO PMID:22669310
- Ehmt1 (euchromatic histone lysine methyltransferase 1): ISO from ClinVar PMID:25741868
- Epha3: ISO from CTD PMID:29892015
- Erbb4 (erb-b2 receptor tyrosine kinase 4): ISO from CTD PMID:29892015
- Esr2: ISO from CTD PMID:30061737
- Fbrsl1: ISO from CTD PMID:29892015
- Fbxo32: ISO from CTD PMID:29892015
- Fgf5: ISO from CTD PMID:30061737
- Fhod3: ISO from ClinVar PMID:25741868
- Flnc (filamin C): ISO from ClinVar PMID:25741868
- Flt1 (Fms related receptor tyrosine kinase 1): ISO PMID:20631454
- Frmd4b: ISO from CTD PMID:29892015
- Gata4: ISO from CTD PMID:30061737
- Gata5: ISO PMID:23175127
- Gja1: IEP PMID:11527649; ISO PMID:12062341; ISO PMID:16953110 | susceptibility, ISO PMID:21239638
- Gja5: ISO PMID:11527649; ISO from ClinVar PMID:16790700; ISO PMID:16790700; 1 more
- Gnb4: ISO from CTD PMID:29892015
- Gopc: ISO from CTD PMID:29892015
- Gosr2: ISO from CTD PMID:29892015
- Gp6: ISO PMID:19190951
- Grik2: ISO from ClinVar
- Gsn: disease progression, ISO PMID:19669398
- Gtf2i: ISO from CTD PMID:29892015
- Gypc: ISO from CTD PMID:29892015
- H19: disease progression, ISO PMID:34887365
- Hand2: ISO from CTD PMID:28416822
- Hcn4: ISO from CTD PMID:22544366
- Herc1: ISO from CTD PMID:30061737
- Hgf: ISO PMID:15008956
- Hif1a: ISO PMID:19211267
- Hip1r: ISO from CTD PMID:29892015
- Hsf2: ISO from CTD PMID:30061737
- Hspg2: ISO from CTD PMID:30061737
- Htr4: ISO from CTD PMID:7886817
- Igf1r: ISO from CTD PMID:29892015
- Il2: ISO PMID:17923414
- Irf2bpl: ISO from CTD PMID:30061737
- Isl1: ISO PMID:32771629
- Itgam: ISO PMID:26763077 | treatment, ISO PMID:28073885
- Kcna5 (potassium voltage-gated channel subfamily A member 5): ISO from CTD PMID:19698954
- Kcnd3: ISO from CTD PMID:28416822
- Kcne1: ISO PMID:12228786
- Kcne2: ISO from CTD PMID:15368194; ISO PMID:15368194
- Kcnh2: ISO from ClinVar PMID:10973849; ISO from CTD PMID:29892015
- Kcnj2: ISO from ClinVar PMID:11371347; ISO PMID:23543060
- Kcnj5: ISO PMID:11693772; ISO from CTD PMID:29892015
- Kcnn2: ISO from CTD PMID:29892015
- Kcnn3: ISO from CTD PMID:20173747
- Kcnq1: ISO PMID:12522251; ISO from ClinVar PMID:16109388
- Kdm1b: ISO from CTD PMID:29892015
- Kif3c: ISO from CTD PMID:29892015
- Lhx3: ISO from CTD PMID:29892015
- Lmna (lamin A/C): ISO from ClinVar PMID:17377071
- Lrig1: ISO from CTD PMID:29892015
- Lrmda: ISO from CTD PMID:29892015
- Lrrc10 (leucine-rich repeat-containing 10): ISO from CTD PMID:30061737
- Mapt: ISO from CTD PMID:29892015
- Mbd5: ISO from CTD PMID:29892015
- Mex3c: ISO from CTD PMID:29892015
- Mir29a: disease progression, ISO PMID:34887365
- Mir29b1: disease progression, ISO PMID:34887365
- Mir30b: ISO from CTD PMID:29892015
- Mmp1 (matrix metallopeptidase 1): ISO PMID:19734590; ISO PMID:20935575
- Mmp2: ISO PMID:18194448
- Mmp3: ISO PMID:20935575
- Mmp9 (matrix metallopeptidase 9): ISO PMID:18194448; ISO PMID:19734590
- Mybpc3: ISO from ClinVar PMID:11499719
- Myh6: ISO from ClinVar PMID:25741868; ISO from CTD PMID:30061737
- Myh7: ISO from CTD PMID:29892015
- Myo18b: ISO from CTD PMID:29892015
- Myo1c: ISO from CTD PMID:30061737
- Myocd: ISO from CTD PMID:29892015
- Myot (myotilin): ISO from CTD PMID:30061737
- Myoz1: ISO from CTD PMID:30061737
- Mypn: ISO from CTD PMID:30061737
- Naca: ISO from CTD PMID:29892015
- Nav2: ISO from CTD PMID:29892015
- Nebl: ISO from CTD PMID:28416822
- Neurl1: ISO from CTD PMID:29892015
- Nkx2-5: ISO from CTD PMID:20062060; ISO from ClinVar PMID:25741868
- Nos3 (nitric oxide synthase 3): ISO from CTD PMID:11761419
- Notch3 (notch receptor 3): ISO from ClinVar PMID:22639698
- Nppb: ISO from CTD PMID:15864246
- Nr3c1: ISO from CTD PMID:30061737
- Nucks1: ISO from CTD PMID:29892015
- Opn1sw: ISO from CTD PMID:29892015
- P2rx7: ISO from CTD PMID:39855041
- Pak2: ISO from CTD PMID:29892015
- Phlda1: ISO from CTD PMID:30061737
- Phldb2: ISO from CTD PMID:29892015
- Pitx2: ISO from CTD PMID:30061737
- Pkp2: ISO from ClinVar PMID:15489853; ISO from CTD PMID:29892015
- Pln (phospholamban): ISO from CTD PMID:30061737
- Ppbp: ISO PMID:2946878; ISO PMID:37294500
- Ppfia4: ISO from CTD PMID:28416822
- Ppp2r3a: ISO from CTD PMID:29892015
- Prrx1: ISO from CTD PMID:22544366
- Psmb7 (proteasome 20S subunit beta 7): ISO from CTD PMID:29892015
- Ptgir: ISO PMID:28306170
- Pth: ISO PMID:23460043
- Ptk2: ISO from CTD PMID:29892015
- Rbm20: ISO from CTD PMID:29892015; ISS from MouseDO
- Reep1: ISO from CTD PMID:30061737
- Reep3 (receptor accessory protein 3): ISO from CTD PMID:29892015
- Ren (renin): ISO PMID:21911268
- Robo1: ISO PMID:33236535
- Rpl3l: ISO from CTD PMID:30061737
- Rps2: ISO from CTD PMID:29892015
- Scmh1: ISO from CTD PMID:29892015
- Scn10a: ISO from CTD PMID:20062060
- Scn5a: ISO from ClinVar PMID:15996170; ISO from CTD PMID:20062060
- Sele: ISO from CTD PMID:17890461
- Sgca: ISO from CTD PMID:30061737
- Sh3pxd2a: ISO from CTD PMID:28416822
- Sirt1: ISO from CTD PMID:29892015
- Slc27a6: ISO from CTD PMID:30061737
- Slc35f1: ISO from CTD PMID:29892015
- Slc9b1: ISO from CTD PMID:29892015
- Slit2: ISO PMID:33236535
- Slit3: ISO from CTD PMID:29892015
- Smad7: ISO from CTD PMID:29892015
- Snrnp27: ISO from CTD PMID:29892015
- Snta1: ISO from ClinVar PMID:18591664
- Sod1 (superoxide dismutase 1): ISO PMID:21954878
- Sorl1: ISO from CTD PMID:30061737
- Sox15: ISO from CTD PMID:30061737
- Sox5: ISO from CTD PMID:20062060
- Spats2l: ISO from CTD PMID:29892015
- Sspn: ISO from CTD PMID:29892015
- Sun1: ISO from CTD PMID:29892015
- Syne2: ISO from CTD PMID:22544366
- Synpo2l: ISO from CTD PMID:29892015
- Tbx5: ISO from CTD PMID:29892015
- Tfpi: IEP PMID:14610015
- Tgfb1: ISO PMID:33236535
- Thrb: ISO from CTD PMID:29892015
- Tlr2: ISO PMID:19167648
- Tnf: ISO PMID:19169931
- Tnfsf12: ISO from CTD PMID:30061737
- Trdn: ISO from ClinVar PMID:25741868
- Trim37: ISO from ClinVar
- Ttn: ISO from ClinVar PMID:17576681; ISO from CTD PMID:29892015
- Tuba8: ISO from CTD PMID:29892015
- Ube4b: ISO from CTD PMID:29892015
- Usp3: ISO from CTD PMID:29892015
- Usp34: ISO from CTD PMID:30061737
- Ust: ISO from CTD PMID:29892015
- Vegfa: ISO PMID:20631454
- Vwf: ISO from CTD PMID:17890461 | treatment, ISO PMID:21497043
- Wdr1: ISO from CTD PMID:29892015
- Wipf1: ISO from CTD PMID:30061737
- Wnt3: ISO from CTD PMID:30061737
- Wnt8a: ISO from CTD PMID:22544366
- Xpo1: ISO from CTD PMID:29892015
- Xpo7: ISO from CTD PMID:29892015
- Xxylt1: ISO from CTD PMID:29892015
- Zfhx3: ISO from CTD PMID:19597491
- Zfp462: ISO from CTD PMID:29892015
- Zpbp2: ISO from CTD PMID:29892015

Shown not to apply (1):
- Cand2 : no association, ISO PMID:29459676

Further genes annotated to more specific terms (19):
Abcc9 Alb Ctnna3 Gpx3 Il6 Lama4 Mfap5 Myl4 Nkx2-6 Nppa Nup155 Pkd1l1 Ryr2 Scn1b Scn2b Scn3b Scn4b Serpine1 Tcf21

Identifier: DOID:0060224
Synonyms: A-fib; AFib; atrial fibrillations; auricular fibrillation; auricular fibrillations; persistent atrial fibrillation
Parent terms: is a heart conduction disease; is a Cardiac Arrhythmias
Child terms with annotated genes: familial atrial fibrillation (19); Paroxysmal Atrial Fibrillation (6); Postoperative Atrial Fibrillation (5)
